Organism: Homo sapiens
Source: miEAA, miRBase Pubmed precursor

microRNAs (1):
- hsa-mir-5739

microRNA set: 22020071
